GO term: N4-(beta-N-acetylglucosaminyl)-L-asparaginase activity
Species: Canis lupus familiaris
Database: Gene Ontology annotations
Description: Catalysis of the reaction: N(4)-(beta-N-acetyl-D-glucosaminyl)-L-asparagine + H2O = N-acetyl-beta-D-glucosaminylamine + L-aspartate + H+.
Identifier: GO:0003948
Parent terms: is a hydrolase activity, acting on carbon-nitrogen (but not peptide) bonds, in linear amides
Aspect: molecular function
Evidence codes: IBA biological aspect of ancestor; IEA electronic annotation

Genes annotated directly (1):
- AGA (aspartylglucosaminidase): enables, IEA; IBA
